# protein destabilization

Organism: Sus scrofa
Source: Gene Ontology annotations
Aspect: biological process
Evidence codes: IEA electronic annotation; ISS sequence or structural similarity

Any process that decreases the stability of a protein, making it more vulnerable to degradative processes or aggregation.

Genes annotated directly (1):
- CTSH (cathepsin H): involved in, ISS; IEA

Genes annotated directly: involved in, IEA (23):
- CCDC88C (coiled-coil domain containing 88C)
- CDC73 (cell division cycle 73)
- CUL3 (cullin 3)
- D2HGDH (D-2-hydroxyglutarate dehydrogenase)
- FBXL3 (F-box and leucine rich repeat protein 3)
- GGA3 (golgi associated, gamma adaptin ear containing, ARF binding protein 3)
- HDAC6 (histone deacetylase 6)
- HTT (huntingtin)
- KDM8 (lysine demethylase 8)
- MDM2 (MDM2 proto-oncogene)
- MUL1 (mitochondrial E3 ubiquitin protein ligase 1)
- MYLIP (myosin regulatory light chain interacting protein)
- NR1D1 (nuclear receptor subfamily 1 group D member 1)
- PRNP (prion protein)
- RAD23A (RAD23 homolog A, nucleotide excision repair protein)
- RNF139 (ring finger protein 139)
- SERF1B (small EDRK-rich factor 1B)
- SIRT6 (sirtuin 6)
- SNCA (synuclein alpha)
- SOX17 (SRY-box transcription factor 17)
- SRC (SRC proto-oncogene, non-receptor tyrosine kinase)
- TRIM21 (tripartite motif containing 21)
- UTP25 (UTP25 small subunit processome component)

Identifier: GO:0031648
Synonyms: negative regulation of protein stability; protein destabilisation
Parent terms: is a regulation of protein stability
